HUG1N (part 2 of 2)
Homo sapiens, Harmonizome dataset CCLE Cell Line Gene CNV Profiles

A immortal human stomach-derived cell line cell that has the characteristics: Stomach cancer, but producing Nagao-type alkaline phosphatase. See HuG1-PI. (Cell Line Ontology, CLO_0050788)

Set type: cell line
Association: gene-cell line associations by copy number variation of gene across cell lines
Measurement: copy number variation by microarray

High copy number, continued:
BUB3, HMX2, WDR11-DT, HMX3, CLSTN2, ACADSB, DLGAP1-AS1, TGIF1, ZNF37BP, PCOLCE2, EFHC1, PAQR8, TRAM2, TMEM14A, LOC730101, TCF7L2, MIR2110, TDRD1, NSMCE4A, GRID1, LOC100500773, AGAP4, GDF6, DEFT1P2, DEFT1P,
VWA2, MUC20, HSPA12A, CCDC186, PRB2, PDZD8, CLRN3, ZIC4, ZIC1, EPHB1, MIR3941, PLEKHA1, ARMS2, MIR548AQ, MMUT, ZNF33B, TACC2, IL17F, IL17A, MIR206, MIR133B, MCM3, TNXB, PTPRE, CHST15,
CTHRC1, TSPYL5, FZD6, GPR26, CPXM2, MEDAG, SLC25A32, TEX26-AS1, LINC00398, PPP2R3A, ABLIM1, ALPP, AGAP6, WASHC2A, MIR875, MIR599, ABRAXAS2, VTI1A, BTBD16, COX6C, RGS22, PLOD2, HTRA1, ATE1, PLSCR2,
PLSCR4, PLSCR5, WDR11, MIR4664, SACK1H, MIR3151, BAALC-AS1, PLSCR1, CCSAP, BAALC-AS2, IQANK1, DCAF13, MTDH, LINC01012, DEFA1B, DEFA1, PPP3CC, P2RY13, RNF19A, DLGAP1, LINC00426, ARHGEF34P, OR2A7, PABPC1, ZFAND4,
SLEAR, CFAP418, ATP6V1C1, OR13A1, CPA3, CPB1, AGTR1, RPL30, SNORA72, FBXO43, POLR2K, RIDA, HMGB1, ALOX5, USPL1, ERICH5, SIAH2, CCDC166, LINC02878, MAPK15, BAALC, LAPTM4B, CENPQ, ASAH2, TMEM14EP,
FGFR2, MARCHF8, GPR87, KCNS2, GPR171, EBF2, P2RY14, PTDSS1, ANKRD46, P2RY12, MIR548D1, MIR548AA1, YWHAZ, CPQ, MIR3156-1, MBNL1-AS1, IGSF10, MIR5186, LINC02877, PKHD1, WWTR1-AS1, AADACL2, MIR4471, SPAG1, POP1,
RET, SERPINI2, ERICH6, ALOX5AP, AZIN1, MIR548A3, NUTM2A, ZNF707, GYG1, KIR2DL1, WASHC2C, KLF10, SLITRK3, MIR5680, RRM2B, CLRN1, CLRN1-AS1, RPS5, TECTB, ANXA2P3, MATN2, SLC29A3, SNX31, PFN2, LOC646903,
AADACP1, ARHGEF26, ANKRD30BP3, ZNF706, NACA4P, ZNF488, RNF13, MTERF3, WWTR1, TM4SF4, ATRNL1, TMEM72, HLTF, HLTF-AS1, ZBBX, PDCD10, HPS3, OSR2, P2RY1, ANKUB1, COMMD2, COQ4, TRUB2, TEX26, TSPAN14,
CXCL12, SNORD98, UBR5, TM4SF1, ASAH2B, TET1, DHX36, RAP2B, SDC2, LRRC77P, SERP1, EIF2A, MED12L, MBNL1, ARHGEF26-AS1, AADAC, GPR149, STK3, CP, TM4SF18, ZNF22-AS1, DEPP1, RASSF4, ZNF22, VPS13B,
A1CF, WDR49, DCSTAMP, ODF1, PRPS1L1, SNX13, LRP12, NIPAL2, SH2D4B, HNRNPA3P1, DNA2, LOC100130539, SUCNR1, SLC25A16, NRG3, OXR1, BCHE, MIR605, ZNF485, MAT1A, MME, ZNF32-AS3, ZNF32-AS2, ZNF32-AS1, ZNF32,
DYDC2, DYDC1, SERPINI1, GOLIM4, TSC22D2, GDF2, GDF10, LINC01192, BIRC6, RBP3, KIFBP, DDX21, LINC00840, LINC00619, DDX50, RSU1P2, PSAP, VSIR, PTGES2-DT, PTGES2, SWI5, GOLGA2, SLC25A25-AS1, MIR199B, MIR3154,
DNM1, DPYS, HERC4, SIRT1, BBLN, PBLD, HNRNPH3, LCN2, ATOH7, SELENOT, RUFY2, CIZ1, CCAR1, SGPL1, PCBD1, UNC5B-AS1, UNC5B, LINC00841, LOC100507537, PRF1, KIR2DS4, GUCY2GP, PRXL2A, C10orf105, SLC33A1,
CSGALNACT2, SPOCK2, RASGEF1A, KCNAB1-AS2, ZNF487, TBATA, FXYD4, HNRNPF, LOC441666, CDH23, ZNF239, STOX1, RIMS2, NRBF2, SSR3, LRMDA, KCNAB1-AS1, SHOX2, RSRC1, SRGN, DNAJB12, CSTF2T, SGMS1, MICU1, OTOL1,
VSTM1, TARM1, COL13A1, TRIM59, CHST3, KCNAB1, ANAPC16, PLCH1, KIR3DL2, JMJD1C-AS1, MIR4676, MIR1296, MYPN, MFSD1, LXN, RARRES1, GFM1, GMPS, OSCAR, NCALD, TIPARP-AS1, TIPARP, MLF1, VPS26A, RTKN2,
LINC00857, ARID5B, PALD1, TMEM26, TMEM254, TMEM254-AS1, ARL14, MACROH2A2, TYSND1, AIFM2, SAR1A, MIR3919, KPNA4, SCARNA7, IQCJ, C3orf80, IFT80, MIR15B, MIR16-2, SMC4, NUTM2D, TMEM108, SPTSSB, DDIT4, B3GALNT1,
CDK1, ASCC1, PPM1L, GRHL2, PLA2G12B, OIT3, RHOBTB1, SUPV3L1, HK1, HKDC1, NDUFA3, EGR2, ADO, PA2G4P4, LINC00886, SLC66A1LP, TMEM72-AS1, NODAL, PTX3, ZCCHC24, PPIF, AHR, DNAJC12, ANXA11, DCDC2,
NEUROG3, FAM241B, HNRNPA1P10, TMC4, CNOT3, LENG1, IL12A, MBOAT7, TACR2, LRRC20, EIF4EBP2, MBL1P, LOC642361, SFTPD, ZMIZ1-AS1, REEP3, P4HA1, ECD, NUDT13, ANXA7, CFAP70, DNAJC9-AS1, MRPS16, DNAJC9, MSS51,
FAM149B1, IRGM, SCHIP1, NMD3, JMJD1C, IQCJ-SCHIP1, TFPT, PRPF31, LOC100288974, CCNL1, LINC00881, LINC00880, LINC01553, MRLN, CCDC6, SLC16A9, PLAU, C10orf55, TEFM, VEPH1, TSEN34, DMBT1, MCU, PPA1, CABCOCO1,
NPFFR1, LAIR1, VCL, LILRA4

Low copy number (1030):
SLC17A6, C22orf31, MUC7, FBXL21P, ZNRF3, CYP2R1, ZNRF3-AS1, FDCSP, ODAM, PSMA1, FAM114A1, COPB1, CTIF, BTBD10, ZNF804B, TTC9, OPRPN, PDE3B, CABS1, SLC6A5, AMBN, CALCA, CALCB, PTH, GC,
DCK, MOB1B, GRSF1, MTRNR2L8, MIR4485, ADM, PF4, LOC441025, LOC728040, COX18, CXCL1, CXCL3, CXCL5, CXCL6, CXCL8, PPBP, ALB, PPBPP2, OR7E14P, C11orf58, PIK3C2A, RPS13, SNORA3A, RPL27A, SNORA3B,
TRIM66, WEE1, SCUBE2, KRT8P41, NRIP3, AKIP1, MIR5691, TMEM9B, ZNF143, C11orf16, SNORA23, LOC644656, ASCL3, IPO7, LOC440028, SWAP70, SBF2-AS1, CDADC1, NAA11, GK2, PRDM8, UTP3, JCHAIN, ENAM, PAQR3,
BMP2K, FGF5, CSN2, CSN1S1, SULT1E1, HTN1, HTN3, CSN1S2BP, STATH, SULT1B1, ATP6AP1L, SCARNA18, MIR3977, TMEM167A, SHISA3, PHOX2B, DCAF4L1, SLC30A9, BEND4, TMEM33, COMMD8, NIPAL1, UCHL1, CHRNA9, PDS5A,
LOC401127, LOC344967, LIAS, WDR19, NSUN7, UGDH, MIR4802, RPL9, KLHL5, RFC1, KLB, ART3, SOWAHB, STBD1, NUP54, RHOH, CXCL9, CXCL11, CXCL10, SCARB2, MRPL1, ANXA3, ODAPH, RCHY1, THAP6,
CDKL2, PPEF2, SDAD1, NAAA, CCNG2, USO1, MIR4450, CCNI, SEPTIN11, NLRP10, OR5P3, OR10A6, RIC3, CYB5R2, OR10A3, MIR4801, PGM2, PTTG2, CCNH, NBPF22P, KLF3-AS1, MIR9-2, SNORD138, COX7C, MIR9-2HG,
TMEM161B-DT, KLF3, TLR6, MIR574, TLR10, ANO5, MRGPRX2, NUCB2, NCR3LG1, SPTY2D1, SAAL1, MRGPRX3, SAA3P, TSG101, MISFA, LDHAL6A, KCNC1, TMEM86A, UEVLD, TPH1, USH1C, IGSF22, SAA1, MYOD1, LOC494141,
LDHA, SAA2-SAA4, SAA4, SAA2, FANCF, CCDC179, GAS2, SVIP, LDHC, OLFM2, OR7E12P, ZNF195, CARS1, MRGPRG, MRGPRE, MRGPRG-AS1, PHLDA2, SNORA54, CDKN1C, SLC67A1-AS, SLC67A1, KCNQ1DN, TRPM5, CD81, TSSC4,
TSPAN32, ASCL2, C11orf21, RHOG, PGAP2, NUP98, MIR4687, ZBED5-AS1, SNORD97, EIF4G2, ZBED5, RNF141, LYVE1, TSSC2, OCIAD2, OCIAD1, PLAC8, THAP9-AS1, THAP9, CSN3, SLC10A4, FRYL, PF4V1, LIMCH1, RNU6-16P,
PHF11, SETDB2, LINC00575, TMEM150C, ENOPH1, HNRNPDL, SCD5, PSMD13, SMAD5-AS1, EPGN, SMAD5, RRAS2, AFP, PRR27, ARPP21, VTRNA2-1, CXCL2, RASSF10, LOC389332, PARVA, KCNJ3, AFM, TGFBI, MIR4299, LINC00989,
PCAT4, BMP3, ANTXR2, RASGEF1B, CSN1S2AP, XRCC4, HAPLN1, G3BP2, NFXL1, ATP10D, CNGA1, SMIM14, UGDH-AS1, PRMT3, HTATIP2, DBX1, MIR4486, MIR4694, LOC100126784, LINC01094, CNOT6L, NAV2-AS5, EIF3F, AREG, OR10A2,
OR10A4, OR2D2, OR2D3, RBMXL2, ZNF214, OVCH2, NLRP14, ANKRD17, LECT2, RELL1, ARAP2, MIR4280, RASA1, TLR1, SLC4A4, OR52E6, OR56A3, OR56A5, OR52N2, MIR3660, OR52E4, CETN3, IL9, NEUROG1, CXCL14,
DCANP1, TIFAB, MACROH2A1, LINC02900, C5orf24, CAMLG, UBE2B, DDX46, SAR1B, CDKL3, MIR3661, XTBD1, SEC24A, TMEM161B, OR56B1, OR52N4, OR56A4, OR56A1, SMPD1, APBB1, CAVIN3, OR6A2, OR2AG1, CNGA4, MRPL17,
OR2AG2, GVINP1, OR10A5, CCKBR, KCNQ1OT1, SLCO4C1, LOC100133050, MIR583, LINC01554, ST8SIA4, GPR150, SPATA9, RFESD, PCSK1, GLRX, ERAP1, ARSK, RHOBTB3, LIX1, RIOK2, SKIC3, LNPEP, RGMB, RGMB-AS1, LOC100289230,
CHD1, MIR4461, PCBD2, GTF2H1, MRGPRX4, RRP8, ILK, TAF10, DCHS1, TPP1, MIR4686, TH, INS, SMR3A, OR52I2, OR52I1, OR51E2, TRIM68, OR51F1, OR51D1, OR51E1, NAP1L4, OR52K1, LOC100506082, TRIM21,
CHRNA10, RRM1, ART1, OR52B4, OR52D1, UBQLN3, UBQLNL, OR52H1, OR51B6, OR51B2, OR51M1, OR52B6, OR51B4, OR51I1, OR51I2, CSNK2A3, CTR9, ERAP2, MIR575, KRTAP5-6, FAM99B, KRTAP5-5, CTSD, IFITM10, KRTAP5-AS1,
KRTAP5-4, KRTAP5-1, KRTAP5-2, DUSP8, SLAIN2, COPS4, SEC31A, EREG, LINC01023, MITF, SMR3B, HPS5, SLC19A1, AMPD3, RCBTB1, CAB39L, TBL1X, QSOX1, STK33, DENND5A, KREMEN1, ITFG1, GGACT, LINC00958, MYO18B,
TRPC7, DCC, PRKG2, GUF1, YIPF7, GABRA4, CORIN, DKK3, UBE2K, ZDHHC13, FAM47E-STBD1, BTC, PARM1, TMEM156, SPON1, SKP1, CXCL13, PLEKHA7, NWD2, MEF2C, MIR4633, MINAR2, ISOC1, MIR4460, POLR3G,
MBLAC2, SLC25A48, PITX1, CATSPER3, TXNDC15, TRIM3, TIMM10B, ARFIP2, C11orf42, FHIP1B, OR52B2, OR52W1, OR56B4, FAM174A, SLCO6A1, FAM81B, CAST, SERGEF, C11orf40, LOC340074, NPFFR2, IGF2, INS-IGF2, MIR483, IGF2-AS,
TSLP, EPB41L4A-AS2, STARD4, EPB41L4A-AS1, SNORA13, NREP-AS1, BMAL1, IRAG1-AS1, OR51F2, OR51G2, OR51G1, OR52R1, OR51S1, OR51T1, OR52K2, OR52M1, ART5, MMP26, OR51L1, OR52E2, OR52J3, OR52A1, OR52A5, OR51Q1, HBBP1,
HBD, HBE1, HBB, GIN1, PPIP5K2, MACIR, PAM, FAM99A, KRTAP5-3, SNCAIP-AS3, LOC100505841, LOX, SNCAIP, SRFBP1, RAD50, HINT1, LYRM7, IL13, IL5, MIR3936, SLC22A4, MIR3936HG, LOC100289673, ZAR1, LIN54,
APBB2, SOX6, TPD52L1, RASSF6, AMTN, PPP2R2B, RUFY3, GNPDA2, COX7B2, USP47, N4BP2, SHROOM3, E2F8, TUB, PPP2CA, TCF7, C5orf15, SLC27A6, ADAMTS19, LYSMD3, HPX, LSP1, SYT8, TNNI2, MIR4298,
TNNT3, MIR2277, NR2F1, NR2F1-AS1, CWH43, IFNA7, IFNA10, GRAMD2B, PHAX, SPMIP10, C5orf63, PRRC1, CTXN3, FTMT, FBN2, MARCHF3, SLC25A46, NREP, GABRG1, HBG1, OR51V1, NUDT12, GATD1, CHID1, MUC6,
EPS8L2, LOC171391, CEND1, PIDD1, SLC25A22, RPLP2, POLR2L, SNORA52, TSPAN4, HRAS, RASSF7, LRRC56, LMNTD2, TOLLIP, MUC2, TOLLIP-DT, ALDH7A1, CCNI2, SEPTIN8, IL4, ZCCHC10, SOWAHA, UQCRQ, GDF9, SHROOM1,
LEAP2, HSPA4, KIF3A, CEP120, FAM170A, ZNF474, SNX2, PRDM6, CARINH, IRF1, IL3, P4HA2, PDLIM4, CSNK1G3, TMED7, TICAM2, TMED7-TICAM2, FEM1C, SEMA6A, CDO1, ATG12, ARL14EPL, LVRN, CCDC112, PGGT1B,
AP3S1, TRIM36, UGT2A2, FAM47E, DENND2B, INSC, GABRA2, NPAS3, NAV2-AS4, LMO1, ATP8A1, SYT9, MTHFD2L, FAR1, ZNF215, PGCKA1, VDAC1, TXK, EDIL3, MALT1, SLC12A2, JADE2, MRPL23, OR52L1, ARRDC3-AS1,
ARRDC3, MIR1289-2, PTPN5, DNHD1, PCCB, LMNB1, IFITM5, PGGHG, NLRP6, WDR36, PTDSS2, SIGIRR, PKP3, TMEM232, CAMK4, RNH1, LOC143666, MIR210, MIR210HG, PPFIBP2, OLFML1, DCP2, AP2A2, DRD4, CDHR5,
TMEM80, SCT, IRF7, CD151, CRACR2B, PNPLA2, MUC5B, CHSY3, UGT2A1, AFF4, RAPGEF6, CDC42SE2, RBM47, PPIC, LINC00992, CSF2, ACSL6, SLC22A5, TEAD1, TMEM41B, CSRP3, LINC00907, SLC12A2-DT, OR52E8, IFITM3,
IFITM1, IFITM2, POU5F2, MAN2A1, PCDH7, PDPR, PRR16, TSSK1B, YTHDC2, PHRF1, SGSM3, VCAN, GPC5, DEAF1, BRSK2, GRXCR1, FNIP1, RAB9BP1, SLF1, ZNF608, SNX24, TBC1D1, SBF2, ADGRV1, ZNF679,
TALDO1, MICAL2, HBG2, NUTM2G, B4GALNT4, ANO9, PSTPIP2, SLC14A1, GABRB1, SCAPER, DTWD2, DGCR2, HSD17B4, IRAG1, FER, HNRNPD, IFNA16, KCNN2, DIAPH2, KEAP1, STIM1, KCNJ11, HAUS1, ABCC8, MEGF10,
H19, MIR675, MRPL23-AS1, STARD4-AS1, MIR4319, EPG5, EPB41L4A, ARK2N, SLC25A52, B4GALT6, HDHD2, MIR302F, DSC2, DSC1, TRAPPC8, RNF125, RNF138, ATP5F1A, OR5E1P, LOC283299, SIGLEC15, DSC3, ARB2A, TRPC2, TTR,
ELOA3BP, ELOA2, ELOA3DP, ELOA3P, LOC100652770, IER3IP1, EFNA5, MIR4743, MEP1B, FSTL4, BCAR3, WBP11P1, DSG1, ZNF271P, ZNF24, ZNF396, INO80C, DSG3, APC, GNG7, KLHL14, SPOCK1, DSG2, ZBTB7C, IFNA17,
MIR3975, TEC, MIR187, C18ORF21, TENM3, GRAPL, DMXL1, MCTP1, FBXL17, MAPRE2, DTNA, ARK2C, CCDC158, GALNT1, DSG4, LOC283922, SLC39A6, ELP2, PJA2, BCL2L11, FRAS1, TPGS2, NOL4, KC6, SYT4,
ADAMTS3, BET1L, CIMAP1A, RIC8A, SIRT3, KCTD8, MIR4318, COMMD10, PIK3C3, OSBPL5, ACAA2, SCARNA17, IFNA5, LOC401134, DTHD1, MIR5583-2, MIR5583-1, SMAD2, ASXL3, PIAS2, ELL2, IFNA14, ZNF397, ZSCAN30, KIAA1328,
KLHL9, ST8SIA5, UNC13C, REEP5, HCG4B, CFAP299, MAP7, GALNT18, IFNA6, IFNA13, IFNA2, CCDC178, KIAA0825, INSL4, WLS, UGP2, KATNAL2, RLN2, C18orf54, STARD6, CFAP53, CXXC1, MBD1, SRP19, SNORA37,
POLI, TPD52L3, UHRF2, IL33, RANBP6, MLANA, MIR4665, FECH, NARS1, MIR101-2, INSL6, IFNA22P, TNFAIP8, CD274, GNG12-AS1, BOD1L2, ST8SIA3, MIR4320, DHX38, ERMP1, DYNAP, TXNL1, SNORD58A, SNORD58C, SNORD58B,
RPL17, MIR1539, C18orf32, RPL17-C18orf32, BRD10, CCDC68, RAB27B, LOC100505549, LOC100505474, MIR548AI, VPS54, RIC1, OR5P2, SKA1, PDCD1LG2, PLPP6, MOCOS, MIR4744, HEATR4, CLEC18B, NAV2, SMAD7, LINC-ROR, MCC, MCF2L,
ANKRD40, KCNQ1, CDC37L1, LIPG, ONECUT2, PFKFB3, IL1RAPL1, IFNA8, GLIS3-AS1, PSG9, MIR491, DMAC1, IFNA1, MIR31, LUC7L3, ZNG1A, UGT2B15, RLN1, MBD2, LINC01088, RIT2, TMEM92, PDK2, SAMD14, LUZP2,
DLX3, DLX4, OR51A7, SGCA, H1-9P, PPP1R9B, COL1A1, KIF26B, DDT, FAM117A, SLC35B1, TAC4, FLJ45513, KAT7, IFNE, ACSF2, RSAD1, CHAD, CACNA1G-AS1, EPN3, MYCBPAP, SPATA20, MRPL27, EME1, LRRC59,
SETBP1, TACR1, SPATA6L, SFTPA1, MIR4529, ATP8B1, WFIKKN2, TOB1-AS1, TOB1, ABCC3, XYLT2, LOC284080, IRAK2, PUM3, KCNV2, VLDLR, ITGA3, GAREM1, VLDLR-AS1, AHNAK, CACNA1G, DYM, RPRD1A, CFAP36, PHB1,
LOXHD1, MIR924HG, NXPH3, HOXB7, DOCK8-AS1, DDTL, SGK1, NME2, NME1-NME2, NME1, SPAG9, PPP4R3B, SLC1A1, UTP18, PNPT1, NGFR, HOXB-AS3, HOXB6, HOXB8, SPOP, MIR217, MIR216B, MIR216A, MRO, ICAM2,
PHOSPHO1, FLJ40194, PRR29, NELL1, PRORSD1P
